# noradrenergic neuron development

Organism: Homo sapiens
Source: Gene Ontology annotations
Aspect: biological process
Evidence codes: IEA electronic annotation; ISS sequence or structural similarity

The process whose specific outcome is the progression of a noradrenergic neuron over time, from initial commitment of the cell to a specific fate, to the fully functional differentiated cell.

Genes annotated directly (3):
- ASCL1 (achaete-scute family bHLH transcription factor 1): involved in, ISS; IEA
- INSM1 (INSM transcriptional repressor 1): involved in, ISS; IEA
- PHOX2B (paired like homeobox 2B): involved in, ISS; IEA

Identifier: GO:0003358
Synonyms: norepinephrine secreting neuron development
Parent terms: is a neuron development; part of noradrenergic neuron differentiation
